T cell differentiation involved in immune response
Homo sapiens, miEAA, miRPathDB GO Biological process mature

microRNAs (12):
- hsa-miR-100-5p
- hsa-miR-1181
- hsa-miR-125a-5p
- hsa-miR-148a-3p
- hsa-miR-200a-3p
- hsa-miR-200c-3p
- hsa-miR-21-5p
- hsa-miR-223-3p
- hsa-miR-29b-3p
- hsa-miR-33b-5p
- hsa-miR-451a
- hsa-miR-9-5p
